FOXN2 (forkhead box N2)
Homo sapiens, ChEA3 tissue library, brain

Content: genes co-expressed with the factor in samples of this tissue

Co-expressed genes (300):
RP11-15P13.1, MRPS6P2, AEBP2, ETNK1, CTB-2L9.1, DNA2, RP3-391O22.1, R3HCC1L, RP11-638L3.4, NFIA, FERRY3, NUP155, ZNF239, ZNF146, ZNF286A, KLRG1, DTL, OMD, DDX3Y, TASOR, PLEKHH2, FOXG1, ZCCHC10, ZNF736P7Y, HNRNPH1,
KPNA1, RIMKLB, HECA, TCF4, SMCO3, FNIP1, TMEM33, SOX11, ZNF124, CHD9, MCTP2, BNIP3L, ZNF518B, KLK14, SRSF3, CCNC, LDHAL6CP, ZNF721, SLC22A25, MAP3K1, TCF12, ZNF85, MS4A1, RP11-390M11.1, FRYL,
PSEN1, CNOT1, RP11-748L13.2, FAM171B, CBR4, UBA6, CD40LG, KIAA0586, SNRPGP10, SEPTIN7, RNF13, AMER2, PHIP, FGD4, NFIB, SRSF6, CC2D2B, LRRC40, RP11-1017G21.3, DCLRE1C, YWHAZP4, PRDM14, IGFL4, ZNF211, LECT2,
HTN1, DOC2GP, RHCG, UFM1, ANKRD10, PHLPP1, CSNK1A1, PUS7L, NDUFA9P1, ZNF675, GADL1, TIGD1, MDM4, ZMYM2, GPR22, PTPRZ1, IQCF3, CFAP69, SPDYE16, DYNAP, NBEAP1, RPL17P40, RO60, TECRL, WTAP,
MMS22L, CASP2, GPBP1, AK3P5, C3orf70, CCND2, NHLRC3, BCLAF1, RP11-296E7.1, SRGAP2C, SPDYE2B, ATP10B, RP11-572P18.1, MRPL50, MSS51, RP1-138B7.4, RHEBP3, MRPS11P1, SHC4, AP002962.1, RP11-1070B7.3, RP11-749H20.3, MARCKS, RP4-635E18.9, SET,
PPP1CB, PPIP5K2, DELEC1, HAT1, ZNF37BP, KLHL28, RP11-162G10.1, MAPK1IP1L, HTRA4, SLC35F1, SRSF10, CREB5, EYS, APPBP2, STMN1, SUCLG2P4, PON3, ZEB1, HELB, SPDYE2, IDH1, SRGAP2, C9orf72, PPP1R12A, CYSLTR1,
ARHGAP15, ASPA, PIK3CA, ZNF292, SOX4, CTD-2370N5.3, C6orf62, TG, RP1-76C18.1, ARF6, TOB1, AGK, TPRXL, PCMTD1, RDH16, ERVW-1, PABPC1P11, AASDHPPT, STAG3L3, CTD-2554C21.2, POC1B, SALL3, PAFAH1B2, THOC2, VNN3P,
HTN3, MCOLN3, RBPJ, PTEN, PARP15, ITGB8, SLC30A7, ZNF382, EIF4E, ZNF644, ASB4, SMARCAD1, AKR1B15, TP53INP1, TBL1XR1, ASTN2, CALM2, ORC4, POTEC, ANGPTL1, ACVR2A, JPH1, CAPZA2, RANBP17, ZNF451,
FAM76A, CDC7, TRPM7, EED, UFSP2, PRKCI, RBAK, BCLAF3, GNAI3, CCDC66, ALG10B, ARID2, SRGAP2B, ABCC9, TSACC, CXADR, ZNF638, SOX9, WNK3, GLIPR1L2, ITCH, MIB1, DCUN1D4, NHSL1, PRIM1,
CNOT2, ZNF286B, DDX5, ZFPM2, ATM, HMGCS1, CLK1, AL109923.1, ZNF780A, HDAC9, CTD-2301A4.3, KMT2C, CTCFL, CPNE3, SH3GL1P1, LINC02898, SUB1, TMX1, MPPED2, REXO1L1P, ZNF812P, REV3L, ZC3H12C, ADNP, RNGTT,
SAR1A, CREB1, ST18, MIER1, ALPK1, DPYSL2, RP11-153M7.3, SLC44A1, JMY, ETV1, KANSL1L, ZNF160, ASB3, RP11-113D6.10, KCNE4, NOC3L, JMJD1C, ADAM17, PEX13, PTPRG, FBXO3, TAF1B, PGAP1, SLC15A2, NEMF,
AGPAT5, MTPAP, KANSL1, NUP107, CCNT1, CHD1, FANCL, CEP170, ACSM2A, DCAF16, ZC3H11D, LDHB, RGS13, EFCAB3, N4BP2L2, FAM111A, OPHN1, ZFX, GLCE, SESN3, STRN3, ETV5, OCLN, MORF4L1, MORC4
